Organism: Homo sapiens
Source: Enrichr library Jensen COMPARTMENTS
Set type: proteins located in a subcellular compartment
Resource: http://compartments.jensenlab.org/

Genes (39):
UNC13B, VAMP8, ELANE, TFF1, MUC5B, VAMP3, MYO5C, GCG, TG, HTR7, CFTR, PPY, MUC16, MUC1, CLCA1, PHF13, MARCKS, AGR2, CEACAM5, STAT6, P2RY2, VAPA, ENO2, MUC2, HLA-A,
PEX6, PANX1, SLC17A9, NLRP6, SNAP23, ZMYM2, TFF3, TCF21, SYT2, MUC6, DEFB105B, QPCT, MUC5AC, PTS

Gene list: Mucin granule
